# ARAF

Organism: Homo sapiens
Source: miEAA, miRTarBase mature

microRNAs (2):
- hsa-miR-124-3p
- hsa-miR-331-3p
